Relations of Homo sapiens ZNF41 in curated interaction databases, through Pathway Commons

ZNF41 interacts with FAM9B (IntAct/BioGRID) [PMID 25416956, 25910212, 32296183]; KRTAP10-7 (IntAct/BioGRID) [PMID 25416956]; MFAP1 (IntAct/BioGRID) [PMID 32296183]; NKAPD1 (IntAct/BioGRID) [PMID 32296183]; NR4A2 (IntAct) [PMID 20195357]; RIGI (BioGRID) [PMID 32513696]; RNPS1 (IntAct/BioGRID) [PMID 32296183]; SMAD2 (BIND/IntAct/BioGRID/HPRD) [PMID 15231748]; TLX3 (IntAct/BioGRID) [PMID 20211142].